transferase activity
Xenopus tropicalis, Gene Ontology annotations

Catalysis of the transfer of a group, e.g. a methyl group, glycosyl group, acyl group, phosphorus-containing, or other groups, from one compound (generally regarded as the donor) to another compound (generally regarded as the acceptor). Transferase is the systematic name for any enzyme of EC class 2.

Identifier: GO:0016740
Parent terms: is a catalytic activity
Child terms with annotated genes: transferase activity, transferring one-carbon groups (241); transketolase or transaldolase activity (5); acyltransferase activity (577); glycosyltransferase activity (370); transferase activity, transferring alkyl or aryl (other than methyl) groups (58); transferase activity, transferring nitrogenous groups (21); transferase activity, transferring phosphorus-containing groups (1190); transferase activity, transferring sulphur-containing groups (103); selenotransferase activity (1); molybdopterin molybdotransferase activity (1); microtubule plus end polymerase activity (1); tRNA 5-taurinomethyluridine synthase activity (1)
Aspect: molecular function
Further genes annotated only to more specific terms: 2523
Evidence codes: IBA biological aspect of ancestor; IEA electronic annotation

Genes annotated directly (3):
- ftcdnl1 (uncharacterized XB5818974): enables, IEA; IBA
- abo2 (alpha-N-acetylgalactosaminide alpha-2,6-sialyltransferase 2-like): enables, IBA
- LOC100127872: enables, IBA

Genes annotated directly: enables, IEA (35):
alas1 alas2 cdk5rap1 cdkal1 csk fasn ftcd gcat gmppa gmppb gsto1 kyat1 kyat3 LOC100498331 matk mcat MGC75760 mrpl2 mtr pign pikfyve pip4k2a pip4k2b pip5k1a pip5k1b
pip5k1c pip5kl1 sepsecs sms sptlc2 sptlc3 srm trmu trpt1 tsr3
